Organism: Bos taurus
Source: Gene Ontology annotations
Aspect: biological process
Evidence codes: IEA electronic annotation

Genes annotated directly (1):
- FABP5 (fatty acid binding protein 5): involved in, IEA

Further genes annotated to more specific terms (5):
- CD74 (CD74 molecule)
- IL1B (interleukin 1 beta)
- PLA2G3 (phospholipase A2 group III)
- PTGS2 (prostaglandin-endoperoxide synthase 2)
- SIRT1 (sirtuin 1)

GO term: regulation of prostaglandin biosynthetic process
Any process that modulates the frequency, rate or extent of the chemical reactions and pathways resulting in the formation of prostaglandin.
Identifier: GO:0031392
Synonyms: regulation of prostaglandin anabolism; regulation of prostaglandin biosynthesis; regulation of prostaglandin formation; regulation of prostaglandin synthesis
Parent terms: is a regulation of unsaturated fatty acid biosynthetic process
Regulates: regulates prostaglandin biosynthetic process
Child terms with annotated genes: negative regulation of prostaglandin biosynthetic process (1); positive regulation of prostaglandin biosynthetic process (4)
